Gene list: 20963824-Table4
Species: Homo sapiens
Database: Harmonizome dataset GeneSigDB Published Gene Signatures
Study: PMID:20963824
Link: http://genesigdb.org/genesigdb/signaturedetail.jsp?signatureId=20963824-Table4
Set type: PubMedID
Association: gene-PubMedID associations by PubMedID of publication reporting gene signature
Measurement: association by data aggregation

Genes (17):
NEUROG1 EYA1 NEUROD1 EMX2 ESPN MYO7A GBX2 EYA4 GATA3 CLRN1 SIX1 OTX2 OTOG BDNF OTX1 FOXG1 FBXO2
